microRNA set: neural tube development (GO:0021915)
Species: Homo sapiens
Database: miEAA, GO Annotations indirect mature

microRNAs (395):
hsa-let-7a-5p, hsa-let-7b-5p, hsa-let-7c-5p, hsa-let-7d-5p, hsa-let-7e-5p, hsa-let-7f-5p, hsa-let-7g-5p, hsa-let-7i-5p, hsa-miR-103a-3p, hsa-miR-106a-5p, hsa-miR-106b-5p, hsa-miR-10a-5p, hsa-miR-1207-5p, hsa-miR-122-3p, hsa-miR-122-5p, hsa-miR-1224-5p, hsa-miR-1234-3p, hsa-miR-124-3p, hsa-miR-1243, hsa-miR-1252-5p, hsa-miR-1253, hsa-miR-1256, hsa-miR-125b-5p, hsa-miR-1261, hsa-miR-1265,
hsa-miR-127-5p, hsa-miR-1271-5p, hsa-miR-1276, hsa-miR-1277-5p, hsa-miR-128-3p, hsa-miR-1298-3p, hsa-miR-1303, hsa-miR-130a-3p, hsa-miR-130b-3p, hsa-miR-133a-3p, hsa-miR-133b, hsa-miR-143-3p, hsa-miR-144-3p, hsa-miR-146a-5p, hsa-miR-1470, hsa-miR-148b-3p, hsa-miR-150-3p, hsa-miR-150-5p, hsa-miR-151a-3p, hsa-miR-155-5p, hsa-miR-15b-5p, hsa-miR-16-2-3p, hsa-miR-17-5p, hsa-miR-181a-5p, hsa-miR-182-5p,
hsa-miR-183-5p, hsa-miR-185-5p, hsa-miR-186-3p, hsa-miR-186-5p, hsa-miR-1909-3p, hsa-miR-190a-3p, hsa-miR-192-5p, hsa-miR-193b-3p, hsa-miR-193b-5p, hsa-miR-195-3p, hsa-miR-197-3p, hsa-miR-1976, hsa-miR-198, hsa-miR-19b-3p, hsa-miR-200b-3p, hsa-miR-200c-3p, hsa-miR-202-3p, hsa-miR-203a-3p, hsa-miR-204-5p, hsa-miR-20a-5p, hsa-miR-21-5p, hsa-miR-211-5p, hsa-miR-2110, hsa-miR-2115-3p, hsa-miR-215-5p,
hsa-miR-216a-3p, hsa-miR-223-5p, hsa-miR-2277-3p, hsa-miR-2278, hsa-miR-2355-5p, hsa-miR-2392, hsa-miR-24-3p, hsa-miR-2681-5p, hsa-miR-26b-5p, hsa-miR-297, hsa-miR-29b-1-5p, hsa-miR-29b-3p, hsa-miR-301a-3p, hsa-miR-301b-3p, hsa-miR-31-5p, hsa-miR-3117-3p, hsa-miR-3133, hsa-miR-3150b-3p, hsa-miR-3156-3p, hsa-miR-3156-5p, hsa-miR-3157-5p, hsa-miR-3169, hsa-miR-3170, hsa-miR-3178, hsa-miR-3190-3p,
hsa-miR-3192-5p, hsa-miR-3199, hsa-miR-324-3p, hsa-miR-324-5p, hsa-miR-329-3p, hsa-miR-329-5p, hsa-miR-335-5p, hsa-miR-339-5p, hsa-miR-34c-3p, hsa-miR-3613-3p, hsa-miR-3614-5p, hsa-miR-362-3p, hsa-miR-3620-3p, hsa-miR-365a-5p, hsa-miR-365b-5p, hsa-miR-3666, hsa-miR-3667-3p, hsa-miR-3679-3p, hsa-miR-3681-3p, hsa-miR-3686, hsa-miR-3688-5p, hsa-miR-370-3p, hsa-miR-377-3p, hsa-miR-377-5p, hsa-miR-378a-3p,
hsa-miR-378j, hsa-miR-383-3p, hsa-miR-383-5p, hsa-miR-3908, hsa-miR-3914, hsa-miR-3915, hsa-miR-3924, hsa-miR-3927-3p, hsa-miR-3935, hsa-miR-3941, hsa-miR-3942-5p, hsa-miR-3973, hsa-miR-3977, hsa-miR-411-5p, hsa-miR-412-3p, hsa-miR-421, hsa-miR-422a, hsa-miR-4266, hsa-miR-4268, hsa-miR-4269, hsa-miR-4270, hsa-miR-4271, hsa-miR-4272, hsa-miR-4278, hsa-miR-4279,
hsa-miR-4282, hsa-miR-4284, hsa-miR-4287, hsa-miR-4289, hsa-miR-429, hsa-miR-4290, hsa-miR-4292, hsa-miR-4295, hsa-miR-4300, hsa-miR-4301, hsa-miR-4302, hsa-miR-4306, hsa-miR-4311, hsa-miR-4325, hsa-miR-4422, hsa-miR-4432, hsa-miR-4438, hsa-miR-4441, hsa-miR-4458, hsa-miR-4462, hsa-miR-4463, hsa-miR-4467, hsa-miR-4468, hsa-miR-4469, hsa-miR-4473,
hsa-miR-4486, hsa-miR-4494, hsa-miR-4495, hsa-miR-4499, hsa-miR-4500, hsa-miR-4501, hsa-miR-4503, hsa-miR-4514, hsa-miR-4519, hsa-miR-451a, hsa-miR-452-3p, hsa-miR-4536-5p, hsa-miR-454-3p, hsa-miR-4641, hsa-miR-4643, hsa-miR-4644, hsa-miR-4653-3p, hsa-miR-466, hsa-miR-4666a-5p, hsa-miR-4667-3p, hsa-miR-4667-5p, hsa-miR-4668-5p, hsa-miR-4671-3p, hsa-miR-4677-3p, hsa-miR-4679,
hsa-miR-4685-3p, hsa-miR-4688, hsa-miR-4689, hsa-miR-4691-5p, hsa-miR-4692, hsa-miR-4695-5p, hsa-miR-4700-5p, hsa-miR-4703-5p, hsa-miR-4704-3p, hsa-miR-4708-5p, hsa-miR-4716-5p, hsa-miR-4725-3p, hsa-miR-4733-5p, hsa-miR-4742-5p, hsa-miR-4752, hsa-miR-4759, hsa-miR-4761-3p, hsa-miR-4763-3p, hsa-miR-4770, hsa-miR-4773, hsa-miR-4775, hsa-miR-4779, hsa-miR-4784, hsa-miR-4787-3p, hsa-miR-4787-5p,
hsa-miR-4789-3p, hsa-miR-4789-5p, hsa-miR-483-5p, hsa-miR-484, hsa-miR-486-3p, hsa-miR-489-3p, hsa-miR-5002-3p, hsa-miR-5002-5p, hsa-miR-501-5p, hsa-miR-5011-5p, hsa-miR-503-3p, hsa-miR-504-5p, hsa-miR-505-3p, hsa-miR-5093, hsa-miR-5186, hsa-miR-5192, hsa-miR-5193, hsa-miR-520g-3p, hsa-miR-520h, hsa-miR-548a-5p, hsa-miR-548ab, hsa-miR-548ad-5p, hsa-miR-548ae-3p, hsa-miR-548ae-5p, hsa-miR-548ah-3p,
hsa-miR-548aj-3p, hsa-miR-548ak, hsa-miR-548am-3p, hsa-miR-548am-5p, hsa-miR-548ap-5p, hsa-miR-548aq-3p, hsa-miR-548aq-5p, hsa-miR-548ar-5p, hsa-miR-548as-5p, hsa-miR-548au-5p, hsa-miR-548ay-5p, hsa-miR-548b-3p, hsa-miR-548b-5p, hsa-miR-548bb-5p, hsa-miR-548c-5p, hsa-miR-548d-5p, hsa-miR-548h-5p, hsa-miR-548i, hsa-miR-548j-3p, hsa-miR-548j-5p, hsa-miR-548n, hsa-miR-548o-5p, hsa-miR-548u, hsa-miR-548w, hsa-miR-548x-3p,
hsa-miR-548y, hsa-miR-5572, hsa-miR-5580-3p, hsa-miR-5584-5p, hsa-miR-5587-5p, hsa-miR-5589-3p, hsa-miR-559, hsa-miR-5591-5p, hsa-miR-562, hsa-miR-567, hsa-miR-5680, hsa-miR-5693, hsa-miR-5697, hsa-miR-574-3p, hsa-miR-574-5p, hsa-miR-590-3p, hsa-miR-590-5p, hsa-miR-593-5p, hsa-miR-603, hsa-miR-6077, hsa-miR-6081, hsa-miR-6085, hsa-miR-6086, hsa-miR-6088, hsa-miR-6090,
hsa-miR-6132, hsa-miR-615-3p, hsa-miR-621, hsa-miR-633, hsa-miR-637, hsa-miR-6499-3p, hsa-miR-6504-3p, hsa-miR-6507-3p, hsa-miR-651-3p, hsa-miR-651-5p, hsa-miR-6516-3p, hsa-miR-655-5p, hsa-miR-660-3p, hsa-miR-663a, hsa-miR-670-5p, hsa-miR-6715b-5p, hsa-miR-6721-5p, hsa-miR-6722-3p, hsa-miR-6726-5p, hsa-miR-6730-3p, hsa-miR-6734-3p, hsa-miR-6737-5p, hsa-miR-6743-5p, hsa-miR-6749-3p, hsa-miR-675-3p,
hsa-miR-675-5p, hsa-miR-6754-5p, hsa-miR-6755-3p, hsa-miR-676-5p, hsa-miR-6770-3p, hsa-miR-6777-3p, hsa-miR-6780a-3p, hsa-miR-6780b-5p, hsa-miR-6789-5p, hsa-miR-6791-5p, hsa-miR-6792-3p, hsa-miR-6792-5p, hsa-miR-6793-3p, hsa-miR-6807-5p, hsa-miR-6812-5p, hsa-miR-6813-5p, hsa-miR-6814-5p, hsa-miR-6819-5p, hsa-miR-6820-5p, hsa-miR-6824-5p, hsa-miR-6827-5p, hsa-miR-6831-5p, hsa-miR-6832-3p, hsa-miR-6832-5p, hsa-miR-6833-5p,
hsa-miR-6835-3p, hsa-miR-6836-5p, hsa-miR-6839-5p, hsa-miR-6855-5p, hsa-miR-6858-5p, hsa-miR-6867-5p, hsa-miR-6868-3p, hsa-miR-6873-5p, hsa-miR-6881-5p, hsa-miR-6893-3p, hsa-miR-6894-5p, hsa-miR-7-5p, hsa-miR-7107-5p, hsa-miR-7113-3p, hsa-miR-7151-3p, hsa-miR-7154-3p, hsa-miR-7155-3p, hsa-miR-7155-5p, hsa-miR-7159-5p, hsa-miR-7161-5p, hsa-miR-744-5p, hsa-miR-759, hsa-miR-765, hsa-miR-766-5p, hsa-miR-7847-3p,
hsa-miR-7977, hsa-miR-8052, hsa-miR-8062, hsa-miR-8065, hsa-miR-8070, hsa-miR-8078, hsa-miR-8083, hsa-miR-8084, hsa-miR-8089, hsa-miR-8485, hsa-miR-877-5p, hsa-miR-885-3p, hsa-miR-888-3p, hsa-miR-888-5p, hsa-miR-891a-3p, hsa-miR-920, hsa-miR-93-5p, hsa-miR-95-5p, hsa-miR-96-5p, hsa-miR-98-5p
